Organism: Homo sapiens
Source: ChEA3 tissue library, other lower GI
Content: genes co-expressed with the factor in samples of this tissue

Co-expressed genes (300):
TEX46 CH17-78J1.1 KRT18P42 RP11-493E3.2 RP11-349G13.2 C10orf120 OR6C68 PPATP1 KRTAP5-5 AC009274.6 DLEC1P1 CICP22 NF1P9 PTP4A1P2 CTD-2537I9.19 TRIM43CP EEF1A1P39 TLK1P1 USP8P1 AC005077.8 RP11-163G10.4 RP11-567G24.1 CDH12P1 CDH12P3 RP11-974F13
ABCC12 RP4-799G3.2 HNRNPA1P37 CDH12P4 RP11-934B9.3 TMEM270 SRP68P2 MICOS10P3 CPXCR1 RP11-299H22.3 RP11-98D18.7 RP11-402K9.1 GAPDHP33 HMGN1P37 GTSF1L RP11-54C4.2 MUC22 RP1-273G13.1 RP11-76H14.2 NSRP1P1 RPL30P14 RPL6P8 RP3-382I10.3 AMY1C PRSS45P
CDV3P1 MAGEA8 RPSAP14 CFAP144P1 RPL34P23 RP11-708H21.1 TRDV3 TPT1P5 APOF GINS1 KRT18P58 GSDMC RP11-357G3.2 RP11-244F12.1 ALG1L6P GS1-21A4.2 CIMIP2B RP1-313L4.4 RP11-545M17.2 GOLGA2P2Y RP11-569D9.5 RPS20P24 BP-2171C21.6 CITED1 RP11-305M3.2
TSPAN16 KRT8P7 RP11-370B6.1 KIR2DL3 RP11-147L13.7 MTND4P11 GGTLC4P DNAAF4 EEF1B2P4 C11orf16 RPL23AP66 DDX4 NDUFAB1P1 RPL30P3 RP11-181D18.4 ELK2BP NHP2P2 FAM81B RP11-270L13.1 OR7E15P RP1-212G6.4 FAM153CP LRRFIP1P1 SDCBPP3 RPL7AP25
ZNF705D RP1-96H9.5 KRT8P2 ZNF587P1 SMR3B APOL5 RNF212B ANKRD33 RPL13AP20 CCDC34 ERLN GAPDHP41 ATP5MFP3 RP11-5A11.1 PLAAT1 RP11-90P5.1 GAPDHP15 CFAP184 VDAC1P4 TPRKBP2 RP4-673D20.6 NDUFB5P1 OR7E36P FP325331.1 HMGN5
KIR3DX1 CTC-441N14.4 DUX4L9 RPS6P7 RP11-46A10.8 H1-8 MORN5 RBMX2P1 AC105399.2 MTFP1 AC005300.5 RPL10AP6 RPS3AP9 TYMS NANOGNBP3 KASH5 HNRNPA1P71 RP11-551L14.7 RPS26P31 DDX50P2 RPSAP55 SSX5 RP11-315D16.2 RP11-123M21.2 DRC11
GJB1 ETDB CALHM1 AC013470.6 BRD7 RP1-290I10.2 ROPN1L LPCAT3 RPS27P12 CBX3P3 GARIN3 CIMIP6 OR10H4 SOD1P2 RPL5P2 RP11-745I13.1 LLNLF-176F2.1 TEKT3 OR7E128P FMC1-LUC7L2 RSPH3 OR7E39P FAM181A ABHD17AP3 RPL26P31
RPL21P7 CATSPER3 KRT18P22 RPL12P1 VDAC3P1 LDHAP5 TBC1D27P CIBAR2 CIMIP1 RP11-53M11.5 RP11-304C12.4 SPAG11A SCTR RP11-468E2.2 RPS4XP1 PPP1R12BP1 KCTD9P6 SLC12A3 LSM12 KIAA0319 OLIG2 MC2R TMEM143 MTATP6P1 OR51B5
EPHX3 KHDRBS3 H2AC3P OR7E125P LSM4 GINS3 TCTN1 PPP1R27 TXNL4A RP5-1065J22.4 RALBP1 SPATA33 KNOP1P1 AL357140.1 HMGB1P9 DEAF1 HMGB1P3 NFKBIB KCTD19 RP11-599J14.2 RP11-298C3.2 RP11-467J12.4 RPL7P34 CFAP210 TFB1M
PRPF38B ARFIP2 SPA17 FAM174B EBP DNAAF1 NPM1P38 CUEDC1 DPCD C6orf136 PTCD1 OSCP1 MMP24OS PTGES3L TMEM190 DNALI1 IRF2 MTCO1P42 NANOGP1 CFAP298 RP11-220H4.6 C7orf57 RPL5P3 NTN5 RP5-933K21.2
ZNF90P3 GDF3 ANKRD20A5P RP11-435I10.4 HRK PAFAH2 YBX1P4 SPAG8 RP11-209M4.1 GLB1L WI2-89927D4.1 TIPE1 RP11-356M20.1 ZNF583 H2AX KDSR UPK3BP1 TUBBP9 TUBA4B RP11-216L13.17 PACRG GGCX PKMYT1 RP11-252I14.1 TSSC2
AC073135.2 MRPS17 NDST4 C1QTNF8 DYNLRB2 PGBD3 SMUG1 DNAJC19P9 FOXI3 EFCAB10 SVIP ACKR2 PCDH1 MORN2 SRRM1 PROC RP11-694I15.7 CIMAP3 CHAF1A RNASEH1P1 HHATL TPPP3 FANK1 RPL36AP26 YDJC

Transcription factor: ARGFX (arginine-fifty homeobox)
